negative regulation of interferon-alpha production
Macaca mulatta, Gene Ontology annotations

Any process that stops, prevents, or reduces the frequency, rate, or extent of interferon-alpha production.

Identifier: GO:0032687
Synonyms: down regulation of interferon-alpha production; down-regulation of interferon-alpha production; downregulation of interferon-alpha production
Parent terms: is a negative regulation of type I interferon production; is a regulation of interferon-alpha production
Regulates: negatively regulates interferon-alpha production
Aspect: biological process
Evidence codes: IEA electronic annotation

Genes annotated directly (2):
- PTPRS (protein tyrosine phosphatase receptor type S): involved in, IEA
- HAVCR2 (hepatitis A virus cellular receptor 2): involved in, IEA
